Organism: Homo sapiens
Source: miEAA, miRBase Seed family mature

microRNAs (1):
hsa-miR-660-3p

microRNA set: CCUCCUG
